mmu-miR-540-5p
Mus musculus, DIANA-TarBase v9

Targets supported by HITS-CLIP (1):
- Ccny (cyclin Y)
